# proteoglycan binding

Organism: Macaca mulatta
Source: Gene Ontology annotations
Aspect: molecular function
Evidence codes: IBA biological aspect of ancestor; IEA electronic annotation

Binding to a proteoglycan, any glycoprotein in which the carbohydrate units are glycosaminoglycans.

Genes annotated directly (1):
- FN1 (fibronectin 1): enables, IBA; IEA

Genes annotated directly: enables, IEA (9):
ADA2, COL2A1, COL5A1, COMP, CTSB, CTSL, CTSS, NID1, SLIT2

Further genes annotated to more specific terms (15):
HPSE HRG TNC HPSE2 PLA2G2D CHRD DAG1 GPNMB LPL APOE AZU1 PTPRF CFH SDCBP PTPRC

Identifier: GO:0043394
Parent terms: is a protein binding; is a carbohydrate derivative binding
Child terms with annotated genes: chondroitin sulfate proteoglycan binding (1); heparan sulfate proteoglycan binding (11); syndecan binding (5)
